# 15888489-Table1

Organism: Homo sapiens
Source: Harmonizome dataset GeneSigDB Published Gene Signatures
Set type: PubMedID
Association: gene-PubMedID associations by PubMedID of publication reporting gene signature
Measurement: association by data aggregation

Genes (110):
CDHR1, FAM184B, GKN1, PHLDA1, SNCG, RCN1, CBLN1, ALCAM, SOX6, CEND1, OSBPL11, CBFB, RPS27, CALB2, SBK1, CARTPT, SSBP3, GHR, RASGRF1, PLXNC1, GALM, ADCYAP1, ATP2A3, SLC25A5, PPP1R17,
SLC6A1, BAIAP3, GAD1, NEUROD6, CSF2RBP1, CADM1, SRI, ZDHHC2, MYH7, SPP1, GRP, LDHB, TRHR, TYRP1, NRP2, VAV3, TACR3, RPRM, VIP, FOS, LPL, FKBP9, GRIN2C, CRIM1, EHBP1,
ADCY7, SLC17A6, MARCKSL1, HPCAL1, RERG, KCNA5, FXYD6, EGLN3, TMEM176A, IGF1, SRPX2, RYR2, HLA-A, IGFBP4, SLC25A19, SATB1, MPP3, LIX1, KCNAB1, CD44, HS6ST2, AMY2A, NTM, OTX2, ACADL,
ATP1A2, COL11A1, NECTIN3, CACNA2D3, CCK, ANXA1, GPR83, PTPRZ1, SORCS3, NEFM, EGR1, CD24, CALN1, PLAGL1, NRIP3, FGF1, RAB3C, PPP2R5C, TENM1, CDH2, BCL11A, BRINP1, COL4A1, CNTN4, RNASEL,
CYP4V2, DOC2A, PALS2, FGFR3, AQP4, CALCA, ID2, GJA1, GSDME, CALB1

Study: PMID:15888489
Link: http://genesigdb.org/genesigdb/signaturedetail.jsp?signatureId=15888489-Table1
